PMC5752532-oncotarget-08-109436-s004.xlsx-Cancer Vs Normal-up-HTLV-I Infection
Homo sapiens, Enrichr library Rummagene signatures

Study: PMC5752532
Set type: gene sets mined from supplementary tables of open-access papers
Resource: https://rummagene.com/

Labelled up (26):
CDC20, E2F1, DVL3, PIK3CD, BUB3, ADCY3, PTTG3P, STAT5A, CCNB2, ICAM1, CHUK, MYB, MAD2L1, ETS2, SLC2A1, DLG1, E2F3, PTTG1, CD40, EP300, CDC23, PTTG2, CDK4, PCNA, SMAD2,
FZD5
